Organism: Homo sapiens
Source: Enrichr library ARCHS4 TFs Coexp
Set type: genes whose expression correlates most with the named gene across public RNA-seq samples
Resource: http://amp.pharm.mssm.edu/archs4

Genes (299):
AASS, ABCE1, ABHD12B, AC007016.3, ADAT2, AEBP2, AFG2A, AK4, ALKBH1, ANKRD18CP, ANP32E, APELA, ASB3, ATAD3C, BAG4, BARD1, BCAT1, BCDIN3D, BEND3, BMPR1B, BNIP3P17, BRCA2, BTBD7P1, C13orf42, C8orf76,
CACNA1D, CCDC138, CCNC, CD47, CEBPZ, CENPK, CEP43, CHEK1, CHEK2, CLN8, CLYBL, CNMD, CNNM2, COQ10BP2, CRIPTO, CRIPTO3, CSE1L, CTD-2046J7.1, CXADR, CYB5R5, CYP20A1, DCAF13, DCP2, DDX52, DEPDC1B,
DFFA, DGKG, DHX33, DNMT3A, DNMT3B, DNTTIP2, DOCK7, EEF1E1, EIF2S2, EIF2S3, EIF4E, ERAL1, ERCC8, ETV4, EXOSC6, EXOSC8, FAABTP, FAM124A, FGF23, FLVCR1, G2E3, G3BP1, GAN, GAPDHP1, GAPDHP15,
GAPDHP2, GAPDHP21, GAPDHP24, GAPDHP27, GAPDHP28, GAPDHP33, GAPDHP36, GAPDHP39, GAPDHP40, GAPDHP41, GAPDHP44, GAPDHP45, GAPDHP46, GAPDHP52, GAPDHP61, GAPDHP62, GAPDHP63, GAPDHP64, GAPDHP65, GAPDHP67, GAPDHP69, GAPDHP71, GAPDHP73, GAPDHP75, GDPGP1,
GJC1, GLB1L3, GMFB, GON4L, GPN2, GRPEL2, GRPEL2P2, GULP1, HELB, HELLS, HEPACAM, HHLA1, HLA-DPB2, HNRNPA1P54, HSP90AB1, HSPD1, HYCC1, IDH1, JADE1, KCNJ14, KCNJ2, KCNJ3, KICS2, KIF20B, KNOP1,
KPTN, L1TD1, LCLAT1, LDHB, LRAT, LRRC57, LRRC69, LSM12, LYRM4, MAD2L1, MAFF, MAK16, MAPK1IP1L, MARVELD2, METTL8, MGA, MMS22L, MRM1, MRPL19, MRPL42, MSH2, MTAP, MTPAP, MYLK3, NAA15,
NAE1, NANOG, NDUFV3, NEDD4L, NEUROD2, NKAP, NLGN4X, NOL9, NOP58, NPM1, NPM1P40, NR6A1, NSMCE2, NUDT13, NUP155, NUP43, ORMDL1, OTUD6B, PAFAH1B2, PAICS, PAK1IP1, PAN3, PARD6B, PARPBP, PAWR,
PDE11A, PDGFA, PEX12, PGBD4, PGGT1B, PHC1, PIGL, PIH1D1, PNO1, POFUT3, POLR2C, POLR3G, PPARA, PPAT, PPIAL4G, PRDM14, PROS2P, PRPF40A, PRRG3, PSAT1, PSG2, PSMA3, PSMB4, PSMD11, QTGAL,
RAB12, RAD54L2, RIF1, RO60, RP11-10O17.1, RP11-113I24.1, RP11-159J3.1, RP11-240B13.2, RP11-293I14.2, RP11-307A17.2, RP11-347H15.2, RP11-354K4.1, RP11-378G13.2, RP11-44M6.3, RPL39L, RPS6KA6, RPSAP48, RRP15, SALL4, SCLY, SET, SHISA9, SHOX, SINHCAF, SKIL,
SLC16A1, SLC35E3, SLC35E4, SLC39A10, SLC67A2, SLC7A3, SLITRK4, SLITRK5, SMAD2, SNRPD1, SNRPN, SPRY2, SRFBP1, SRSF10, SRSF3, SRSF6, SSB, STRC, STRN3, STX17, STX6, SUMO1, TAS2R19, TAS2R63P, TBL1XR1,
TERF1, TLK1, TMED10P1, TMED10P2, TMEM161B, TMEM161BP1, TMEM41A, TMTC3, TOR1AIP2, TRIM59, TRIM71, TRIML2, UBE2W, USP44, USP8, VASH2, VRTN, VSIG10, VTI1A, WDR12, WDR43, XRCC2, YARS2, ZBTB8A, ZBTB8B,
ZC3H8, ZFP42, ZHX1-C8orf76, ZIC2, ZIK1, ZNF26, ZNF346, ZNF383, ZNF397, ZNF426, ZNF431, ZNF491, ZNF562, ZNF587B, ZNF649, ZNF714, ZNF732, ZNF738, ZNF8, ZNF813, ZNF814, ZNF850, ZNF891, ZNF90

Gene set: ZNF121 human tf ARCHS4 coexpression
